# reduced long-term depression

Organism: Mus musculus
Source: Mouse Genome Informatics, Mammalian Phenotype annotations of single-gene genotypes

less than the normal, persistent activity-dependent decrease in synaptic efficacy between neurons, often following slow, weak stimulation of CA1 neurons

Genes whose perturbation gives this phenotype (43):
- Adgrb1 (adhesion G protein-coupled receptor B1): Adgrb1<tm1Egvm>/Adgrb1<tm1Egvm> PMID:25751059
- Akap5 (A kinase anchor protein 5): Akap5<tm1.1Jsco>/Akap5<tm1.1Jsco> PMID:18711127; Akap5<tm1Mdaq>/Akap5<tm1Mdaq> PMID:23100425
- Arhgef9 (CDC42 guanine nucleotide exchange factor 9): Arhgef9<tm1.1Betz>/Y PMID:17690689
- Camk2a (calcium/calmodulin-dependent protein kinase II alpha): Camk2a<tm1Sva>/Camk2a<tm1Sva> PMID:7953554
- Camk4 (calcium/calmodulin-dependent protein kinase IV): Camk4<tm1Tch>/Camk4<tm1Tch> PMID:10964952
- Cd247 (CD247 antigen): Cd247<tm1Lov>/Cd247<tm1Lov> PMID:11118151
- Cdk5r1 (cyclin dependent kinase 5, regulatory subunit 1): Cdk5r1<tm1Ohsh>/Cdk5r1<tm1Ohsh> PMID:15992381
- Chrm1 (cholinergic receptor, muscarinic 1, CNS): Chrm1<tm1Stl>/Chrm1<tm1Stl> PMID:16290192
- Cnr1 (cannabinoid receptor 1): Cnr1<tm1Dgen>/Cnr1<tm1Dgen> PMID:18256258
- Cspg5 (chondroitin sulfate proteoglycan 5): Cspg5<tm1Fgr>/Cspg5<tm1Fgr> PMID:15848802
- Dlgap4 (DLG associated protein 4): Dlgap4<Gt(XH723)Byg>/Dlgap4<Gt(XH723)Byg> PMID:30664629
- Foxp2 (forkhead box P2): Foxp2<R552H>/Foxp2<+> PMID:18328704
- Ftsj1 (FtsJ RNA 2'-O-methyltransferase 1): Ftsj1<tm1Tomik>/Y PMID:33771871
- Gfap (glial fibrillary acidic protein): Gfap<tm1Ito>/Gfap<tm1Ito> PMID:8785056
- Grid2 (glutamate receptor, ionotropic, delta 2): Grid2<tm1Mmsh>/Grid2<tm1Mmsh> PMID:17978051
- Grm1 (glutamate receptor, metabotropic 1): Grm1<tm1Crpl>/Grm1<tm1Crpl> PMID:7969468
- Grm2 (glutamate receptor, metabotropic 2): Grm2<tm1Nak>/Grm2<tm1Nak> PMID:8662555
- Kif17 (kinesin family member 17): Kif17<tm1Noh>/Kif17<tm1Noh> PMID:21521616
- Kif3b (kinesin family member 3B): Kif3b<tm1Noh>/Kif3b<+> PMID:31746486
- Lama2 (laminin, alpha 2): Lama2<dy-2J>/Lama2<dy-2J> PMID:15823249
- Lrrc7 (leucine rich repeat containing 7): Lrrc7<tm1.1Mabk>/Lrrc7<tm1.1Mabk> PMID:22072671
- Myo5a (myosin VA): Myo5a<d-n>/Myo5a<d-n> PMID:21508232
- Nsf (N-ethylmaleimide sensitive fusion protein): Nsf<tm1Himat>/Nsf<+> PMID:34745222
- Pink1 (PTEN induced putative kinase 1): Pink1<tm1Shn>/Pink1<tm1Shn> PMID:17563363
- Plcb4 (phospholipase C, beta 4): Plcb4<tm1Tyo>/Plcb4<tm1Tyo> PMID:11551922
- Ppp1r9b (protein phosphatase 1, regulatory subunit 9B): Ppp1r9b<tm1Jfe>/Ppp1r9b<tm1Jfe> PMID:10922077
- Prex1 (phosphatidylinositol-3,4,5-trisphosphate-dependent Rac exchange factor 1): Prex1<tm1Hcew>/Prex1<tm1Hcew> PMID:26621702
- Prkar1b (protein kinase, cAMP dependent regulatory, type I beta): Prkar1b<tm1Gsm>/Prkar1b<tm1Gsm> PMID:7568030
- Ptpn4 (protein tyrosine phosphatase, non-receptor type 4): Ptpn4<tm1Tya>/Ptpn4<tm1Tya> PMID:17953619
- Ralbp1 (ralA binding protein 1): Ralbp1<Gt(RRC077)Byg>/Ralbp1<Gt(RRC077)Byg> PMID:19823667
- Raver1 (ribonucleoprotein, PTB-binding 1): Raver1<tm1Hha>/Raver1<tm1Hha> PMID:18061163
- Rbfox3 (RNA binding protein, fox-1 homolog (C. elegans) 3): Rbfox3<tm1a(EUCOMM)Hmgu>/Rbfox3<tm1a(EUCOMM)Hmgu> PMID:26619789
- Scn4b (sodium channel, type IV, beta): Scn4b<tm1.2Geh>/Scn4b<tm1.2Geh> PMID:28243192
- Shank2 (SH3 and multiple ankyrin repeat domains 2): Shank2<tm1Mgle>/Shank2<tm1Mgle> PMID:22699620
- Shank3 (SH3 and multiple ankyrin repeat domains 3): Shank3<tm2.2Yhj>/Shank3<tm2.2Yhj> PMID:27161151
- Srcin1 (SRC kinase signaling inhibitor 1): Srcin1<tm1Fdc>/Srcin1<tm1Fdc> PMID:24453341
- St8sia4 (ST8 alpha-N-acetyl-neuraminide alpha-2,8-sialyltransferase 4): St8sia4<tm1Crem>/St8sia4<tm1Crem> PMID:10884307
- Tor1a (torsin family 1, member A (torsin A)): Tor1a<tm1Calak>/Tor1a<tm1Calak> PMID:27168150
- Trpv1 (transient receptor potential cation channel, subfamily V, member 1): Trpv1<tm1Jul>/Trpv1<tm1Jul> PMID:18341994
- Ube2a (ubiquitin-conjugating enzyme E2A): Ube2a<tm1Agr>/Y PMID:26476408
- Vgf (VGF nerve growth factor inducible): Vgf<tm1Srjs>/Vgf<tm1Srjs> PMID:18815270
- Wasf1 (WASP family, member 1): Wasf1<tm1Jsco>/Wasf1<tm1Jsco> PMID:17215396
- Wwc1 (WW, C2 and coiled-coil domain containing 1): Wwc1<tm1.1Rlh>/Wwc1<tm1.1Rlh> PMID:21943600

Identifier: MP:0001475
Synonyms: deficient long term depression; deficient LTD; reduced long term depression
Parent terms: is a abnormal long-term depression
